Transcription factor: Dpep2 (dipeptidase 2) (part 1 of 2)
Species: Mus musculus
Database: TFLink, small- and large-scale evidence

Targets (4476):
Dnajc5, Nsa2, Sulf2, Zfp872, Chst5, Atf7ip2, Nubp1, Gata6, Pnp, Gls, Cdc42ep4, Rhot1, Rxrb, Hoxd10, Lcmt2, Tcf4, Timm13, Unc50, Kif7, Mettl1, Zfp426, Psmg3, Eif4a2, Rab24, Trim56,
Mafk, Fgd6, Gjb4, Ttc8, Cdkl3, R3hdm2, Xtbd1, Mrpl20, Irf2, Frmd4a, Kif15, Btg1, Calm1, Nmnat1, Asf1a, Pkp1, Tpm3, Snrpc, Gm26938, Jak3, Dok6, Slc5a6, Uqcrfs1, Dock7, Cnih2,
Mrpl57, Gpd1l, Gpatch3, Usp2, Atl1, C1ql2, Nras, Cerk, Mtnd1, Pacc1, Igsf9b, H2-Q6, St3gal2, Zc3hc1, Taf10, Calm2, Pkp4, Csk, Rint1, Slc25a46, Xbp1, Efnb3, Ecpas, Whrn, Cchcr1,
Ormdl3, Npy, Gnb1l, Gosr1, Pkn3, Gne, Pfn2, Amotl2, Ggt7, Rad1, Hdhd2, Fut10, Nfkbiz, Myo1e, Usp48, Cyb561d2, Pnkd, Scp2, Plekhm3, Bcl2l2, Sik1, Foxo4, Lars2, Fblim1, Wdr36,
Gk5, Lss, Prpf19, Prepl, Vangl2, Tsen54, Washc5, H2bc22, Eif4e2, Acadvl, Stat3, Gad2, Terf1, Gins4, Tiprl, Nckap1, Naprt, Cnpy3, Cst3, Crcp, Unc13d, Nsd3, Cdk11b, Tmbim1, Timm22,
Egflam, Vsir, Gm21738, Alyref2, Trpc6, Poldip3, Xndc1, Fahd2a, Ppfia3, Fggy, Mrpl58, Rnf13, Hsd17b8, Fst, Arid5a, Adgrl2, Mnmip1, Emid1, Xpo4, Barhl2, Pttg1, Spg11, Actl6b, Stam2, Synj2bp,
Plekhg3, Mrpl27, Fabp3, Vps51, Gtf2a1, Fmnl2, Rpl10a, Rpl26, Pcm1, Mapda, H2-Ob, Foxred2, Heatr5a, Bcl2l12, Med1, Mapk1ip1, Calr3, Bsx, Eya4, Atic, Rell2, Vps45, Pcdhgb6, Kctd4, Mettl5,
Zfp704, Stx16, Slc9d1, Gm28043, Sirt7, Rfx7, Gemin6, Slc9a1, Clhc1, Bod1l, Phf13, Ltbp1, Zfp989, Rpl5, Vezt, Polr1h, Grik2, Golga7, Ssrp1, Rai1, Tnfrsf23, Ywhaq, Erbb3, Mrps31, Sumf2,
Spo11, Npm3, Pipox, Mcm7, Atp5po, Zfp141, Zfp27, Slc39a3, Rps20, Capn15, Abtb1, Nipbl, Rhof, Txnl4b, Ppif, Artn, Atl3, Mrtfb, Ints10, Tigar, H2-K1, Rps7, Vti1b, Chn1, Nsmce3,
Cenpv, Gcn1, Abhd8, Tbpl1, Fam163a, Crip1, Gps2, Klf3, Pus10, Rnf38, Haus6, Rasgef1a, Rexo5, Kcnh1, Tmem39b, Nol11, Pdcd4, Alkbh1, Kdm5a, Spred2, Etfdh, Bloc1s5, Magi1, Hoxa11, Met,
Hmx3, Spink2, Ttc17, Six5, Cenps, Senp6, Pierce2, Crmp1, Mrpl19, Kdm4a, Fmn2, Nipa2, Cmya5, Ppan, 6820408C15Rik, Gtpbp2, Fam120a, Rcsd1, Zbtb20, Prkag1, Igfbp2, Moap1, Dars2, Rps24, Arfgef1,
Dhx38, Gpr137, Ccdc138, Galnt17, Hey2, Rhbdf2, H2-Ab1, Alkbh2, H2ac23, Crocc, Lrrc41, Mrpl21, Rangap1, Rabggtb, Setd6, Mrpl1, Map3k7, Gpc4, Zic4, Tgfb2, Fam168a, Nfs1, Birc2, Dazap1, Mapkapk5,
Zfp473, Dennd6b, Fstl1, Foxd2, Arhgap22, Lrpprc, Tbc1d9b, Zbtb8os, Phrf1, Degs1, Tmem68, Abraxas2, Ring1, Gadd45g, Adra1d, Doc2b, Tnnt1, Sncb, Mideas, Pigc, Rasgrp2, Got2, Exoc1, Srebf1, Cenpb,
Sim1, Chd9, Tmem50a, Prc1, Cyth3, Deptor, Agtrap, Stau1, Dek, Dzip3, Fezf2, Hspb9, Ube2a, Shoc2, Tmed2, Eif2b4, Psmb6, Tardbp, Stoml1, Rida, Nvl, Fbxo7, H1f2, Glipr2, Slc2a12,
Tspyl5, Ndrg1, Ndfip2, Ift43, Cfap97, Calcoco1, Rchy1, Esco1, Brf2, Zer1, Npdc1, Prkd3, Fndc3b, Mcmbp, Mmp17, Tyw5, Senp7, Zfp451, Ambra1, Ep300, Klhl32, Tnrc18, Cd109, Pdlim2, Atpaf2,
Mettl15, Ska1, Brix1, Brd2, Inpp5f, C1qbp, Bend4, Arhgef2, Col4a1, Dnm1l, Runx1t1, Rnaseh2c, Fyttd1, Tyro3, Fbxo4, Zkscan8, Rad23b, Ccdc146, Cmtr2, Ankrd28, Tbc1d1, Gm10300, Kbtbd2, Stag2, Patl1,
Plekha7, Rad23a, Zfp653, Hexim2, Klhdc10, Immt, Spop, Cryz, Pcgf2, Atg2b, Supt16, Ncoa5, Derl2, Ubxn2b, Acbd5, D2hgdh, Snx17, Mrc2, Tirap, Ccdc97, Sugct, Spring1, S100a16, Zhx2, Pea15a,
Mcts2, Enpp4, Fbf1, Tcf19, Cox4i1, Rin1, Chd1l, Syne1, Morf4l1, Ropn1l, Commd7, Tcp1, Capzb, Cdk5rap1, Zfp558, Negr1, Naa16, Cfap298, Nthl1, Gin1, Anapc7, Gopc, Cmtm8, Mtfr2, Resf1,
Gata4, Dpp8, Ndufb2, Ewsr1, Pfdn6, Akap10, Cadm1, Rgs20, Tm2d2, Cdh22, Sharpin, Sema3f, Aasdh, Ppp6r3, Spata6, Brms1l, Sec61a1, Tcp11, Tmcc3, Rpl11, Daam1, Rpl30, Fam3c, Togaram1, Btg2,
Enkd1, Nat8f2, Shroom3, Rabac1, Trappc9, Srsf1, Cdk19, Tbc1d10b, Dtd1, Slc39a9, Fbxl12, Trak2, Rfx5, Rnf7, Thap2, Pld2, Slc44a5, Mr1, Sirt4, Mterf3, Hoxd13, Necap2, Sntb2, Zbtb1, Sgo1,
Vps54, Dusp7, Gorasp2, Oplah, Fxyd3, Rif1, Ints5, Ptcd2, Cinp, Pax9, Atad2, Uba6, Nek2, Necab1, Tlk2, Lhx2, Tada1, Cxcl11, Scamp3, Ece2, Disc1, Esyt2, Rbmxl1, Txlnb, Tmem131l,
Chn2, Med12, AA474408, Tcea1, Cdkn2d, Col5a1, Ndufa9, Pcsk5, Gm21974, Dhx33, Exosc4, Hs6st1, Arih2, Or6b3, Klf9, Nptn, Fyco1, Prkce, Mast1, Cfap57, Myg1, Lrfn5, Stk38, Dcp1a, Rusc2,
Gstcd, Spcs3, Mapkbp1, Ppp3ca, Specc1, Ddx20, Adsl, Bcl3, Ints4, Smu1, Ric8b, Taf1d, Col27a1, Tanc2, Syne2, Serinc1, Ppp2r2d, Mgat5b, Insig1, Rce1, Fpgs, Rsad1, Ncbp2as2, Ascl4, Sgsm3,
Dlx2, Rpl13, Aldh9a1, Rps6, Pfkfb3, Atp5mc2, Aspa, Ube2i, Atp8b1, Impdh1, Gpsm1, Zc3h12c, Mtif2, Ippk, Ap4m1, H2ac15, Rhobtb1, Lgals4, Ikzf4, Cspp1, Tnfrsf1a, Txndc9, Zfp329, Mrpl9, Mfsd1,
Arf4, Cmas, Acer2, Zfp239, Osbpl2, Spata33, Dzip1l, Eif4e, Ggnbp2, Mcfd2, Rcn2, Diaph3, Ctbp2, Alcam, Bbip1, Alg3, Ido2, 4933430I17Rik, Tspyl3, Rab7, Fnip2, Myo1h, Tmem242, Eef2, Lemd2,
Lzts2, Hrk, Ro60, Zfp148, Zc2hc1c, Zfp282, Rpgrip1, Armc8, Tox3, Coro7, Ebf2, Bap1, Tmem11, Smg5, Ankrd10, Srgap1, Tmf1, Nek11, Bnip3l, Lzic, Podnl1, Nkain3, Fbxo27, Bbs1, Mgat4b,
2700049A03Rik, Cebpzos, Auts2, Cdk5rap2, Prdm6, Gphn, Rbl1, Atp6v1h, Yju2b, Prdm14, Polg2, Kctd9, Nr4a3, Ube3b, Cacna2d3, Cstf1, Shox2, Cops5, Ncdn, Fbxo24, Tef, Zmym4, Sgk1, Alkbh4, Vps72,
Gbp4, Htra1, Tmem260, Kcnj10, Serpine1, Arnt, Dhx30, Il12b, Ftl1, Lmo4, Mapkapk2, Rbbp6, Ebf1, Ccdc177, Slc5a9, Pttg1ip, Arl6ip5, Krt19, Fam193a, Capza2, Cecr2, Eif2s2, Commd1b, Fastk, Rack1,
Cradd, Cep162, Wrap53, Lman1, Mrps35, Khdc4, Cep72, Slc6a6, Pask, Slc29a2, Hmgxb4, Cmtm3, Ptprg, Tacc3, Ssbp1, Mnx1, Mgme1, Tbl1xr1, Tmem120b, Six4, Tsnaxip1, Cse1l, Klhl11, Trip4, U2af1l4,
Lyset, Casz1, Nemp1, Kif3b, Mia3, Washc1, Srek1ip1, Rps8, Anapc13, Wbp2, Dis3l2, Dnmt3a, Lpar1, Sertad1, Isy1, Xiap, Neurl1a, Vps41, Rab5if, Rpl39l, Rpp14, Egln2, Ferry3, Apobec3, Ppp2cb,
Zic5, Zcchc4, Cyb5r4, Arc, Fdx2, Pfn4, Rnpc3, Runx3, Nup88, Ogfod3, Klhl17, Arhgef26, Clp1, Kiaa0895, Qrich1, Cnbp, 5730596B20Rik, Trpm7, Dynll2, Gsx1, D16Ertd472e, Cwc22, Tti1, Mmp11, Tmtc3,
Ptges, Rab12, Sf3a3, Ccdc85b, Xaf1, Ctsa, Rpl3, Tmem179, Ankle2, Eya1, Smad4, Cant1, Pde5a, Ywhaz, Rnf24, Rab34, Eif4g1, Chmp6, Dennd2a, Oxct1, Zranb3, Pabir1, Nudt6, Tap1, Stoml2,
Hspe1, Rbm4b, Pou3f2, Prim1, Haus4, Chd2, Lmf2, Krt80, Scg3, Sdc1, Slc12a6, Cldnd1, Wdhd1, Gramd2a, Ndufb10, Chek2, Sbf1, Sgtb, Cdh11, Rerg, Gnb2, Rnaseh2a, Pde9a, Eno1, Gm21985,
Mrps23, Slc7a7, Psmc5, Cryba2, Afg3l1, Rnf121, Gm10719, Cd68, Ak3, Slc17a6, Kat2a, Rars1, Zfp768, Ube3d, Kat14, Msh6, Bmi1, Mpv17, Faf1, Prkcsh, Bloc1s1, Elmod3, Mtus2, Adgre5, Srprb,
Timm10, Lrrn4, Sqle, Nbea, Tenm4, Atpaf1, Slc27a4, Cenpw, Mims1, Tmc4, Lcorl, Frat2, Tmem129, Ptpn9, Icam1, Cbfb, Pcdhgc3, Dnajc11, Papola, Wnt11, Rbis, Hrct1, Eefsec, Tmem132a, Hmg20b,
Iqsec1, Rubcn, Supt5, Pop1, Ints6, Coro1c, Lamtor2, Sesn1, Ptbp1, Cep63, Ssr2, Nkx1-2, Hspbap1, Micu1, Lsg1, Ctnnbl1, Sipa1l1, Rpl36, Ttyh1, Ube2d3, Ddhd2, Slc48a1, Zfp988, Nop2, Slc3a2,
Gm42957, Rps5, Gpc5, Tmem64, Chst10, Mitd1, Cysrt1, Crim1, Fktn, Ing1, Kit, Itpripl2, Nab2, Gprc5c, Cd63, Sap30, Epn1, Sp3, Ints3, Gpank1, Itpripl1, Gins1, Epha7, Rnft2, Eef1akmt4,
Gskip, Rtn4rl2, Nmd3, Slc7a15, Irf9, B4galt7, Tdp1, Ntrk3, H2-Eb1, Nek3, Spry4, Vps50, Pld3, Ap2m1, Trip12, Tamm41, Setdb2, Msi1, Elmo3, Ykt6, Ccdc77, Ctdspl2, Arap1, Rrp8, Coasy,
Taf8, Synpo, Nup153, Asns, Mapk4, Ndufs4, Sec24b, Psmb2, Rnmt, Atp5mc1, Arl6ip1, Minpp1, Ubn2, Anxa3, Hspa8, Ccnc, Rps15a, Yif1a, Tbp, Tsc22d4, Emilin1, Fam219b, Swt1, Hdgfl3, Vps11,
Agap1, Atp9b, Rsu1, Pou2f1, Dync1i2, Eeig2, En2, Exoc2, Taf6l, Irx2, Grb2, Abcf2, Larp4, Eme1, Psph, Duxf4, Tub, Ccdc6, Cpne4, Tmem237, Uhrf1, Eomes, Psmb8, Atxn7l1, Pafah2,
Srsf11, Zfp235, Jarid2, Fam234a, Wdsub1, Mtbp, Ccar1, Papolb, Reck, Fbxl3, Zup1, Esd, Park7, Ebf4, Sh3glb1, Ubap1, Flvcr1, Hoxb2, Trappc5, Rhbdd3, Cdc6, Washc2, Fbxo22, Fus, Ccnl2,
Isl2, Sertad4, Eif2b5, Dpm1, Smpd3, Hps1, Scg5, Hltf, Rhou, Anp32b, Smarcal1, Suz12, Clec16a, Zfp467, Gss, Svop, Kcnc1, Fermt2, Bahcc1, Foxr1, Aup1, Secisbp2, Synj1, Trib1, Svil,
Recql4, Gatad2a, Adam17, Tpp1, Castor2, Slx4ip, Sox11, Kat6a, Pcdhgc4, Shmt2, H2ac8, Tmx2, Spopl, Tnfrsf12a, Cdkl2, Prdm13, Gm20521, Fam53c, Mlh1, Zfp410, Kcnq3, Bckdk, Mthfr, Cope, Ube2j2,
Itpr3, Zscan12, Gse1, Zfp106, Ezhip, Ccin, Diaph1, Ntn3, Mpp3, Ifitm3, Mcee, Znhit3, Smyd5, Gna11, Ascl1, Zfp202, Atp5mc3, M6pr, Ncald, Kctd10, Prpf38b, Atg10, Kif2a, St6galnac1, Ncoa7,
Pax1, Pusl1, Eef1d, Rragc, Vps26a, Dbil5, Cripto, Abcc9, Bcor, Uckl1, Smim29, Paip2, Ppip5k1, Agl, Rad51ap1, Rragd, Rbm47, Ncoa2, Il10rb, Tcf15, Clvs2, Arl14ep, Fam131a, Dcaf6, Ralbp1,
Baiap2, Gatb, Chi3l1, Tfap2b, Fzr1, Msl2, Tjp2, Marcksl1, Zfpm2, Esam, Tph2, Rgs22, Acot2, Hlcs, Flrt2, H4c1, Arhgap17, Rbm4, Fcsk, Cep112, Sgpl1, Syvn1, Fitm2, Cyp20a1, Gapdh,
Ccdc163, Ppp2r1b, Cwc27, Stx5a, Foxa3, Chst2, Asap1, Psenen, Gm10382, Nbn, Vangl1, Osr1, Rab1a, Maml3, Prdm12, Pik3ca, Mnd1, Slc39a13, Fam43a, Gm10717, Lnx2, Alad, Tsc22d1, Mrpl30, Elf4,
Hk1, Otud4, Hps6, Hpca, Prrc2b, Zfp963, Khsrp, Oxsr1, Lsm10, Izumo2, Polr3g, Ank3, Snrpn, Vps25, Gpbp1l1, Cep55, Irx1, Ino80b, Ctnnd1, Rimklb, Abhd11, H2-Q7, Ncf2, Dusp3, Galt,
Spata6l, Snai2, Shc1, Spindoc, R3hcc1l, Acaca, Zbtb22, Ttc13, Lrrk2, Uri1, Cox7c, Ftsj3, Tmem183a, Grk5, Sox14, Fem1a, Mien1, Phf5a, Polr1has, Tmem160, Tshr, Yipf3, Nufip2, Sox13, Acer3,
Rictor, Mpzl3, Itfg2, Pde6d, Arsa, Paxx, Qki, Ccdc73, Rasgef1c, Pole3, H2-M3, Dusp6, Celf2, Vmp1, Gata3un, Rtn4rl1, Pogz, Nat10, Pcf11, Slc1a2, Rapgef4, Morf4l2, Vcp, Aox1, Garin1a,
Ppp1r9b, Frmd5, Ppp4c, Tada3, H2ac6, Matr3, Gm28778, Sanbr, Appl2, Asap2, Tgif1, Wwc2, Gosr2, Upf2, Snrnp27, Polr3gl, Adnp2, Ankrd37, Cbx7, Pbk, Zfp37, Prn, Zbtb37, Uba2, Nampt,
Sorcs1, Fn1, Batf2, Mrps7, Hnrnpul1, Hnrnpa2b1, Zyx, Stmn1, Actl6a, Tns4, Trib2, Ccm2, Zfp553, Vps33a, Npm1, Zfp236, Rsph6a, Hoxa2, Prorp, Tmem168, Eif3b, Arsg, Bcan, Mrpl44, Pdxp,
Pxn, Scrib, Vac14, Gdnf, Rnf157, Meis3, Msantd2, Cenpn, Shank1, Cplx3, Sp6, Mrps10, Pcyt2, Ache, Gm26965, Ddx47, Inpp5e, Mau2, Vrk3, Mrps30, Tbx3, Ldah, Scaf1, Cntn5, Gbp2,
Hsp90aa1, Esrrb, Tut4, H2ac13, Nop56, Arhgef11, Cers2, Barx1, Mrpl15, Zscan25, Rnf8, Ephb3, Cdc14b, Barhl1, Fbxl13, Dmrt2, Sp2, Cyp11a1, Mbd2, Crebl2, Qtrt2, Tmub1, Fam131b, Rasgrf1, Cd47,
Gar1, Lias, Ormdl1, Mllt10, Bbs9, Cebpa, Hus1b, Crem, Map2k5, Nsmce2, Gm20390, Nectin3, Cd164, Ccdc57, Zfp11, Trim26, Gstz1, Ranbp6, Thap1, Zeb1, Fndc11, Dclk1, Ndufaf3, Myo5a, Ttc5,
Gm9922, Bmp1, Eif1, Ghr, Nemf, Max, Pmaip1, Lmbrd1, Wasl, Ski, Fgfr2, Gtf3c5, Mrpl52, H2-T24, Pten, Wdr31, Med28, Cend1, Foxp4, Psmd3, Ddx17, Usp5, Rbm34, Pitpnm2, Dbp,
Fzd9, Mxi1, Chp1, Pigu, Zbtb7b, Sox9, Ndc1, Nol3, C3, Morc2a, Cxxc4, Ddost, Pfdn2, Alkbh3, Napepld, Katnal1, Tnfrsf9, Zdhhc21, St7l, Atpsckmt, Srp19, Ssbp2, Mdh1, Gramd4, Anapc5,
Lrfn4, Nabp1, Mrpl53, Cyth2, Polrmt, Zc3h10, Wdr25, Otud1, Lrrc24, Pym1, Fam174c, Slc60a2c, Pja2, Cdiptos, Bahd1, Rps13, Glcci1, Ppig, Mark3, Gtse1, Zscan20, Trp53i11, Pcdha4b, Rlf, H2-Q4,
Ighmbp2, Rbm22, Hspa1b, Jmjd1c, H2ax, Prr3, Nfe2l1, Parp2, Atat1, Sdc4, Kmt5b, Ccdc9, Gm49342, Nedd1, Dll3, Alyref, Kirrel1, Pcna, Padi4, Ak1, Rnft1, Slc50a1, Atl2, Rbp4, Chchd1,
Ncoa6, Gm10295, Rpl9, Bmf, Ninl, Prkag3, Cdca3, Hdlbp, Lars1, Man2c1, Hps5, Pemt, P2rx5, Tomm22, Slain2, Aste1, Rab11fip1, Armh3, Opn1sw, Mrps22, Gpn2, Mis12, Poglut1, Rps12, Rbfox3,
Rps11, Prdx5, Pawr, Rmi1, Lasp1, Rcc1, Cbr4, Srcin1, Bcl9, Cript, Trav6-1, Nrn1, Cacng3, Mat2b, Rfk, Ctns, Sympk, Sec13, Rrp36, Rbbp4, Gabarap, Rora, Wbp4, Ppp1r7, Zdhhc3,
Nop53, Spp1, Lamb3, Slc34a2, Rnf225, Mettl25, Hoxd8, Thtpa, Msl3l2, Bscl2, Ipo8, Katnbl1, Tsg101, Ipp, Prdm1, Eif4a1, Zfp82, Cct5, Medag, Tox4, Hadhb, Nxt1, Zfp800, Pgap3, Agpat1,
Ap5s1, Slc16a9, Six3, Fan1, Rest, Ttc7, Fkbp5, Ksr2, Retreg1, Egr1, Dph1, Mlxip, Dennd4b, H2-T13, Fos, Smg1, Zfp503, Tor1aip2, Jtb, Lrsam1, Blmh, Nxt2, Ythdf2, Riox2, Phf21a,
Myo6, Camsap3, Mogat1, Rrm2b, Hmgcll1, Chmp4b, Sipa1l3, Oprm1, Psmd13, Rbm33, Afg2a, Prelid1, Sh3gl3, Ufsp2, Zc3h4, Cox14, Zfp597, Psme3, Abca8b, Sack1e, Slc6a9, Ddx55, Rplp0, Stk39, Ptrh2,
Tmem266, Rnf5, Dzank1, Fgf9, Adnp, Myb, Phb2, Pmf1, Cic, Kctd15, A530084C06Rik, Nfib, Vasp, Rps19bp1, Wnt7b, Aldh1a2, Xpnpep1, Hcfc1r1, Thyn1, 4930550C14Rik, Gtpbp6, Kcnk5, Eva1b, Pxk, Syndig1l,
Kirrel3, Ndufs1, Pex26, Klhl28, Tgs1, Zpbp, Med4, Slc22a21, Capn2, Atraid, Ak9, Zp3, Tnfaip2, Msc, Tfdp2, Nrxn2, Klhl7, Zfp335, Nxph4, Cacng4, Zbtb6, Cep295, Slc44a2, Paxbp1, Tmed9,
Atg4c, Nfkbil1, Snw1, Trim8, Zfp598, Gars1, Galnt10, Wdr81, Tspan32, Zbtb40, Ap5z1, Gclc, Thap7, Ccno, Grk4, Irs1, Tpm2, Map1b, Gm19684, Ubqln4, Hsbp1, Dcaf1, Ado, Ggn, Mrpl33,
Hfm1, Tmod3, Tbx15, Tmem270, Dpp9, Phyh, Ltbp4, Hoxa10, H2ac21, Gtf2h3, Calu, Prkag2, Lrrc75a, Dzip1, Pabpc1l, Gtf3c6, Rnf151, Usp30, Tbk1, Phb1, Hspa1a, Elovl2, Exo1, Tdp2, Slc25a19,
Nars1, Ptma, Ccdc174, Mtmr6, Gm5447, Pa2g4, Col18a1, Arglu1, Vps26c, Strip2, Prex2, Spink10, Smchd1, Zranb1, Jph4, Nsrp1, Ttc7b, Ciao1, Rab13, Cdc26, Rpl27, Drc8, Nkx2-1, Gm3625, Ankrd46,
Hexd, Cd74, Kpna6, Minar1, Nkiras2, Robo4, Erh, Lamc1, Vim, Abi2, Rbms2, Dnajc28, Sde2, Cog5, Eci1, Aldh7a1, Tmem200c, Abcg2, Rufy4, Eef1akmt2, Rhbdd1, Il17ra, Cuedc1, Rcc2, Foxf2,
Coa8, Phf7, Scrt1, Spon1, Unc5c, Hibadh, Hmox2, Tmem222, Sall2, Grm8, Btrc, Gtf2h2, Oprd1, Strap, Rmnd5b, Lnpep, Gramd2b, Hspd1, Ptk2b, Nrn1l, Tmem178b, Seh1l, Cab39l, Tatdn2, Keap1,
Psmf1, Polr3d, Fam171a2, Ift88, Urb2, Rab30, Lrrc8a, Mrpl12, Fbxo46, Meis1, Smim14, Gpaa1, Klf13, Opa3, Fam161a, Slc44a4, Celf6, Emb, Mtnd6, Foxb1, Tigd5, Kpnb1, Bicdl2, Wdr12, Alox12e,
Ephb1, Gabra5, Atp6v0b, Gm11444, Srpra, Ift25, Nap1l5, Tlr4, Erbin, Mrps16, Hemk1, Secisbp2l, Ptpru, Brd1, Cdk5r2, Vps37d, Grik5, Szrd1, Slc35a1, Zbtb7a, Ppic, Dhrs3, Evi5l, Ip6k2, Lipt1,
Irf1, Taf11, Shld2, D130043K22Rik, Calcr, Tssk6, Glra1, Drc10, Timp4, Aak1, Kcnq1, Hip1, Ranbp17, Gemin7, Copa, Lmo1, Nfat5, Utp3, Btaf1, Prss36, Serbp1, Stard3, Spsb4, Rab23, Ube2ql1,
Npl, Kbtbd8, Abca17, Rexo1, Scn3b, Recql, Ffar4, Selenok, Shf, Ark2n, Abce1, Lfng, Pdgfa, Dnajc22, Cep170, Drg2, Zcchc17, Uqcrh, Necap1, Dmc1, Arhgap27, Polr2a, Mageb3, Fbxw7, Hbegf,
Rhobtb3, H3c2, Cdh10, Foxk2, Slc72a1, Marchf9, Eral1, Nop10, Usp31, Paip1, Oat, Tfap2c, Poc1b, Erc2, Etfbkmt, Ing2, Zfp354c, Hivep2, Nubpl, Limk1, Camta1, Sesn3, Fem1b, Chpf2, H2-T22,
Mtx1, Helq, Emc10, Dennd2b, Snx14, Hist1h2ap, Prdm15, Ints12, Fstl3, Srp68, Slc4a4, Snf8, Ctsh, Alg1, Eef1a1, Mob4, Hcrtr1, Tanc1, Ap2s1, Stxbp5l, Basp1, Traf6, Gpld1, Wdr5b, Gm42674,
Dr1, Aaas, Epb41l4b, Ccn2, C2cd2, Rraga, Tssc4, Chst12, Mink1, Nt5c2, Catsperg1, Ndufv1, Mdm2, Wsb2, Gucd1, Enpp5, Bicd2, Isl1, Tmbim4, Banf1, Cops8, Fut8, Zbtb38, Usp37, Grm7,
Snapc3, Gnpnat1, Spc25, Apobec1, Rnd2, Upf3a, Letm2, Kiz, Atp1b2, Col2a1, Nrg2, Chst15, Glis3, Usp49, Gpsm2, Srrm3, Nadk, Dram2, Msh3, Cog4, Taf6, Acap3, Atp5f1b, Clcn4, Zfp960,
Zbtb25, Amz2, Ptpa, Samd10, Ssbp3, Cpne8, Hpcal1, Opa1, Trp53rkb, Bod1, Skic3, Foxh1, Tlcd2, Zc3h12a, Cacnb3, Mkrn2, Med13l, Ccdc88a, Syngr4, Chrna7, Ahcyl2, Axl, Med17, Usp12, Camkmt,
Gtf2h1, Mtres1, Mtor, Epcam, Sinhcaf, Cops2, Dlx6, Ctc1, Tmem14a, Tmem126a, Zfp644, Cisd3, H2ac20, Bag5, H1f3, Yae1d1, Phtf1, Cenpu, Zfp827, Zc3hav1l, Lrch4, Eef1akmt3, Tmem178, Ppp2r3c, Ebf3,
Tbx2, Ak6, Ntan1, Prss50, Hunk, Golga1, Gid8, Def8, Prkci, Mepce, Rangrf, Krtcap3, Wtap, Slc6a16, Tdrd3, Wdpcp, Eny2, Ap2a2, Pak1ip1, Raly, B3galt5, Terf2, Hif1a, Abcb4, Sgce,
Lemd1, Tnpo1, Kdm3a, Trim25, Klf7, Fbxo9, Snrnp48, Akirin1, Rock1, Hinfp, Vps13d, Eif4b, Gid4, Zic1, Dagla, Ppp2r5a, Tex30, Prpf4, Mdk, Cep131, Bag6, Ttk, Rnf111, Dph7, Taf9,
Pklr, Arb2a, Emsy, Zkscan17, Kank3, Dnajc30, Sptbn1, Nrf1, Dynlt2b, Zfp646, Msrb2, Matn4, Arl6ip6, Mmadhc, Foxj3, Exosc7, Fbln7, H2az2, Gfpt2, Sema4d, Aurka, Msantd3, Rpain, Bin1, Mdga1,
Plpp6, Gbp9, Vta1, Pelp1, Dennd4c, Arhgap31, Apbb1, Hnf1b, Gal3st4, Slc37a3, Cand1, Krr1, Ppp1r18, Tmem209, Crybg1, Nudt13, Wnt10b, Anxa11, Itm2b, Obsl1, Ermp1, Zfp462, Kcnj8, Rmnd1, Commd2,
Fstl5, Ccdc92, Plekha1, Myc, Zmynd15, Rcor1, Rabgap1, Hsd17b11, Srsf2, Nectin1, Cpsf4, Hnrnpu, Zfp114, Spty2d1, Tmem45a, Cnot4, Pnpla1, Irs2, Ephx4, Hspa5, Pofut4, Taf12, Kctd1, 1700069L16Rik, Prrg2,
Glrx2, Ccz1, Spire2, Pigo, Ddb1, Nin, Wdr4, Cacna1i, Kctd18, Vmo1, Nfix, H3c1, Pdpk1, Det1, Nmral1, Arhgap10, Radil, Nudt1, Phlpp1, Nucleolin, Prox1, Arrdc3, Atp5f1a, Bysl, Manba,
Wtip, Gm5444, Lyrm7, Ggact, Fat4, Rasl2-9, Myh10, Fbxw9, Pabpc1, Pcnx3, Tsfm, Gsk3a, Usp22, Prx, Perp, Enc1, Baalc, Hlx, Hddc3, Mpo, Fam167a, Gpatch8, Hnrnpd, Nolc1, Chd8,
Gm29427, Dhodh, Lrp3, Aim2, Alg14, Hpse, Tmem231, Igf2r, Ccnd2, Egr3, Slc23a4, Dhx8, Sparc, Agrn, Eif3a, Lama4, Cyp1b1, Cilp2, Cct3, Sh3gl1, Fbxl18, Trappc8, Eri2, Cdk12, Zfp513,
Camk4, Calr, Tmem65, Znrf2, Eif5a, Wbp1l, Rabggta, Etfa, Tmem245, Arpc4, Mmp23, Bloc1s6, Hspa14, Tcte2, Acad12, Ddhd1, Ccdc127, Cited2, Aloxe3, Mei4, Pik3ip1, Uncx, Aldh3a2, Wdr45b, Tango6
